# CREBBP

Organism: Homo sapiens
Source: Harmonizome dataset NURSA Protein-Protein Interactions
Set type: interacting protein
Association: protein-protein associations by co-occurrence of proteins in complexes recovered using IP-MS
Measurement: protein complex by immuno-precipitation followed by mass spectrometry

CREB binding protein. This gene is ubiquitously expressed and is involved in the transcriptional coactivation of many different transcription factors. First isolated as a nuclear protein that binds to cAMP-response element binding protein (CREB), this gene is now known to play critical roles in embryonic development, growth control, and homeostasis by coupling chromatin remodeling to transcription factor recognition. The protein encoded by this gene has intrinsic histone acetyltransferase activity and also acts as a scaffold to stabilize additional protein interactions with the transcription complex. This protein acetylates both histone and non-histone proteins. This protein shares regions of very high sequence similarity with protein p300 in its bromodomain, cysteine-histidine-rich regions, and histone acetyltransferase domain. Mutations in this gene cause Rubinstein-Taybi syndrome (RTS). Chromosomal translocations involving this gene have been associated with acute myeloid leukemia. Alternative splicing results in multiple transcript variants encoding different isoforms. [provided by RefSeq, Feb 2009] (NCBI Entrez Gene Database, 1387)

Genes (3):
- PCNA (proliferating cell nuclear antigen)
- SYNE2 (spectrin repeat containing nuclear envelope protein 2)
- EP300 (EP300 lysine acetyltransferase)

Link: http://www.ncbi.nlm.nih.gov/gene/1387
